arginine-tRNA ligase activity
Xenopus tropicalis, Gene Ontology annotations

Catalysis of the reaction: ATP + L-arginine + tRNA(Arg) = AMP + diphosphate + L-arginyl-tRNA(Arg).

Identifier: GO:0004814
Synonyms: arginyl-tRNA synthetase activity
Parent terms: is a aminoacyl-tRNA ligase activity
Aspect: molecular function
Evidence codes: IBA biological aspect of ancestor; IEA electronic annotation; ISS sequence or structural similarity

Genes annotated directly (3):
- dalrd3 (DALR anticodon binding domain containing 3): enables, IEA
- rars1 (arginyl-tRNA synthetase 1): enables, IEA; ISS; IBA
- rars2 (arginyl-tRNA synthetase 2, mitochondrial): enables, IEA; IBA
